# Chronic Pancreatitis

Organism: Homo sapiens
Source: miEAA, HMDD precursor

microRNAs (4):
- hsa-mir-217
- hsa-mir-34a
- hsa-mir-21
- hsa-mir-198
